# OLIG1 (oligodendrocyte transcription factor 1)

Organism: Homo sapiens
Source: ChEA3 tissue library, urinary
Content: genes co-expressed with the factor in samples of this tissue

Co-expressed genes (300):
AP000322.53 CH507-396I9.3 EPCIP DNAJC28 AP000295.9 C21orf140 LOC102723475 BACH1 SH3BGR TMPRSS3 SSR4P1 CH507-9B2.9 RWDD2B CLDN14 S100B PDE9A DSCAM NCAM2 YBEY IFNAR1 SMIM11 IGSF5 CH507-9B2.1 LCA5L AP000275.65
VPS26C GAPDHP16 RSPH1 EVA1C AP001506.1 GET1 USP16 DSCR8 PRMT2 POLR2CP1 HUNK SYNJ1 SLC5A3 USP25 ABCG1 PKNOX1 IL10RB DSTNP1 ITSN1 PIGP MRPL39 GRIK1 SMIM11B PCP4 MAP3K7CL
SETD4 UBASH3A KCNE2 RBM11 RBMX2P1 TMEM50B FAM3B BACE2 KCNE1 CHODL SNX19P3 LTN1 SPATA20P1 TRPM2 AGPAT3 KRTAP26-1 TRAPPC10 CH507-9B2.4 IFNGR2 PRDM15 LRRC3 CYYR1 NEK4P1 DYRK1A HEMK2
ETS2 RPS26P5 CBR1 IFNAR2 JAM2 C21orf91 TCP10L TTC3P1 TEKT4P2 POFUT2 KRTAP27-1 HLCS ADARB1 HSPA13 PCBP3 HSF2BP NRIP1 RP11-432N13.2 RBPMSLP DIP2A TMPRSS2 CH507-9B2.5 RPSAP64 MORC3 CLDN8
SPATC1L CBR3 MSANTD2 WDR4 SUMO3 UMODL1 DOP1B KCNJ15 PSMG1 OLIG2 ICOSLG PDXK SIM2 EXOSC3 MCM3AP DNMT3L PTTG1IP LLPHP2 MIS18A SRSF9P1 C2CD2 KRTAP13-6P SOD1P3 MTRES1 ITGB2
PWP2 RPL12P9 CLIC6 DONSON DSCR4 CFAP410 FBXW11 SLX9 GATD3 POLR2C TIMM9P2 RIMKLBP1 SLC19A1 GAPDHP14 BTG3 ERG RP11-305O4.2 METTL21AP1 RPS26P4 ZBTB21 CH507-9B2.3 SCAF4 TEKT4 CFAP298 FDX1P2
EXOSC3P1 ATP5MFP1 GABPA RCAN1 KRTAP8-2P CCT8P1 SON RP11-51E20.1 ABCC13 TIMM9 CH507-152C13.3 HMGN1P2 RPL18AP2 PCBP2P1 ERLEC1P1 AF165138.7 URB1 PAXBP1 RPS9P1 AP000275.64 BRWD1 RNGTTP1 NLK PCDHA12 NCSTNP1
AF121897.4 USF1P1 MRPS6 MTCYBP21 MEMO1 BTF3P12 RPS5P2 AL356585.1 AL356585.2 SNRPGP4 ANKRD34C MRPL51P2 BP-2171C21.6 RIMKLB PCNT ADAMTS5 AC004022.8 UBE2A SLC37A1 RP11-2H8.3 RP11-382J24.2 FBXW11P1 AIRE UBE2G2 RIPPLY3
HMGN1P36 IMMT SOD1 RP11-63A23.2 C21orf58 KRTAP22-2 RP11-252I14.2 RIMKLBP2 BTF3P6 MAPK6P3 MRAP SLC25A15P5 RP11-718M20.5 DPRXP5 SAMSN1 APP RPL3P1 CRYAA VDAC2P1 KRTAP20-1 RRP1 PSMD4P1 NDE1P2 H2AZP1 TIAM1
KRTAP19-8 RPL39P40 KRTAP11-1 ADAMTS1 AL354822.1 RP11-438N5.2 AP000563.2 SNRPGP13 THUMPD1P1 RPL37P3 TSPEAR KRTAP7-1 RPS20P1 RPL34P3 TMEM97P1 AC019181.3 RP11-215G15.4 TFF3 AP001425.14 RPL23P2 TCP10L2 UFC1 TCP10L3 LSS MAPK6P2
H2AZP3 PPP1R2P2 MYL6P1 BP-21201H5.1 SLC6A6P1 TPTE MTND5P1 RP11-454L9.2 KRTAP20-3 KRTAP25-1 KRTAP6-3 KRTAP20-4 KRTAP19-6 LIPI RNF6P1 MTND6P21 KRTAP6-1 RP11-139E19.2 ZNF299P RPS5P3 AP000244.11 RPL37P4 KRTAP20-2 ATP5PO KRTAP21-3
TUBA3C AL662852.1 AL929561.1 BX248413.1 CR388407.1 CR547123.1 CR933783.1 CRYZL1 EIF4A1P8 SIGLEC26P H2AC1 TUBAP1 CYCSP41 KRAS RP11-520B13.8 DEFB123 SLC25A15 H2BC1 CHAF1B KRTAP24-1 AP000705.6 PRM1 LOC102724594 HMGN1P3 TNP1
